# digenic

Organism: Homo sapiens
Source: Harmonizome dataset GeneRIF Biological Term Annotations
Set type: biological term
Association: gene-biological term associations from literature-supported statements describing functions of genes
Measurement: association by literature curation

Genes (26):
ATP2B2, BSCL2, CHN2, CRB1, CYP1B1, EDA, EMD, GJB2, GJB3, GJB6, GNB1, HFE, HNF1A, HNF4A, INSR, ITGA7, LMNA, LTBP2, MYH7B, MYOC, PDZD7, SCN1A, SP4, SPATA7, TGFBR1,
WNT10A
